# PMC4662454 F4

Organism: Homo sapiens
Source: Enrichr library PFOCR Pathways 2023
Set type: genes read from a pathway figure of a published paper
Resource: https://pfocr.wikipathways.org/

Genes (10):
- SMAD2 (SMAD family member 2)
- ATF2 (activating transcription factor 2)
- GRB2 (growth factor receptor bound protein 2)
- SRC (SRC proto-oncogene, non-receptor tyrosine kinase)
- EGFR (epidermal growth factor receptor)
- STAT3 (signal transducer and activator of transcription 3)
- BAX (BCL2 associated X, apoptosis regulator)
- SMAD4 (SMAD family member 4)
- ELK1 (ETS transcription factor ELK1)
- SMAD3 (SMAD family member 3)

Study: PMC4662454
